SYDE2 (Homo sapiens): relations recorded in curated interaction databases

SYDE2 interacts with ACTR2 (BioGRID) [PMID 35271311]; APBB1 (IntAct/BioGRID) [PMID 32203420]; APBB2 (IntAct/BioGRID) [PMID 26186194, 28514442, 33961781]; ARF5 (BioGRID) [PMID 35844135]; ATP5IF1 (BioGRID) [PMID 32203420]; CALD1 (BioGRID) [PMID 32203420]; CFL1 (BioGRID) [PMID 32203420]; CSNK1D (BioGRID) [PMID 32203420]; DLAT (BioGRID) [PMID 32203420]; DSG1 (BioGRID) [PMID 32203420]; FIP1L1 (IntAct/BioGRID) [PMID 32203420]; GOPC (IntAct/BioGRID) [PMID 32203420]; GSN (IntAct/BioGRID) [PMID 32203420]; H4C1 (IntAct/BioGRID) [PMID 30021884]; H4C11 (IntAct/BioGRID) [PMID 30021884]; H4C12 (IntAct/BioGRID) [PMID 30021884]; H4C13 (IntAct/BioGRID) [PMID 30021884]; H4C14 (IntAct/BioGRID) [PMID 30021884]; H4C15 (IntAct/BioGRID) [PMID 30021884]; H4C16 (IntAct/BioGRID) [PMID 30021884]; H4C2 (IntAct/BioGRID) [PMID 30021884]; H4C3 (IntAct/BioGRID) [PMID 30021884]; H4C4 (IntAct/BioGRID) [PMID 30021884]; H4C5 (IntAct/BioGRID) [PMID 30021884]; H4C6 (IntAct/BioGRID) [PMID 30021884].
SYDE2 interacts with H4C8 (IntAct/BioGRID) [PMID 30021884]; H4C9 (IntAct/BioGRID) [PMID 30021884]; KIAA1671 (IntAct/BioGRID) [PMID 32203420]; KPNA2 (IntAct/BioGRID) [PMID 32203420]; LRPAP1 (IntAct/BioGRID) [PMID 32203420]; MPRIP (IntAct/BioGRID) [PMID 32203420]; MYCBP (BioGRID) [PMID 32203420]; NUDT21 (IntAct/BioGRID) [PMID 32203420]; PALM2AKAP2 (IntAct/BioGRID) [PMID 32203420]; PLEC (IntAct/BioGRID) [PMID 32203420]; PLEKHG3 (IntAct/BioGRID) [PMID 32203420]; POLR2B (IntAct/BioGRID) [PMID 32203420]; PPP1R12A (IntAct/BioGRID) [PMID 32203420]; PPP1R9B (IntAct/BioGRID) [PMID 32203420]; PPP2R1A (IntAct/BioGRID) [PMID 32203420]; RAC1 (BioGRID) [PMID 32203420]; RCN1 (IntAct/BioGRID) [PMID 30021884]; RNF123 (BioGRID) [PMID 29676528]; S100B (BioGRID) [PMID 33961781]; SUMO3 (IntAct/BioGRID) [PMID 32203420]; TPM3 (IntAct/BioGRID) [PMID 32203420]; U2AF2 (IntAct/BioGRID) [PMID 32203420]; VIRMA (BioGRID) [PMID 29507755]; YWHAB (IntAct/BioGRID) [PMID 28514442, 33961781, 35271311, 36931259]; YWHAE (IntAct/BioGRID) [PMID 35271311, 36931259].
SYDE2 interacts with YWHAG (IntAct/BioGRID) [PMID 28514442, 33961781, 35271311, 36931259]; YWHAH (IntAct/BioGRID) [PMID 28514442, 33961781, 36931259]; YWHAQ (IntAct/BioGRID) [PMID 28514442, 33961781, 36931259]; YWHAZ (IntAct/BioGRID) [PMID 28514442, 33961781, 36931259].